Organism: Homo sapiens
Source: miEAA, miRTarBase mature

microRNAs (2):
- hsa-miR-196b-5p
- hsa-miR-484

microRNA set: LAMB2
